# malignant mesothelioma

Organism: Mus musculus
Source: Alliance of Genome Resources disease annotations
Evidence codes: IEA electronic annotation

A cell type cancer that has material basis in mesothelial tissue that develops from the thin layer of tissue that covers many of the internal organs. Exposure to airborne asbestos particles increases one's risk of developing malignant mesothelioma.

Associated genes (15):
- Gstm2 (glutathione S-transferase, mu 2): implicated via orthology, IEA based on GSTM1 (Hsa)
- Nat1 (N-acetyl transferase 1): implicated via orthology, IEA based on NAT2 (Hsa)
- Gstm3 (glutathione S-transferase, mu 3): implicated via orthology, IEA based on GSTM1 (Hsa)
- Wt1 (WT1 transcription factor): implicated via orthology, IEA based on WT1 (Hsa)
- Nat3 (N-acetyltransferase 3): implicated via orthology, IEA based on NAT2 (Hsa)
- Acvr1b (activin A receptor, type 1B): implicated via orthology, IEA based on ACVR1B (Hsa)
- Nat2 (N-acetyltransferase 2 (arylamine N-acetyltransferase)): implicated via orthology, IEA based on NAT2 (Hsa)
- Gstm1 (glutathione S-transferase, mu 1): implicated via orthology, IEA based on GSTM1 (Hsa)
- Setd2 (SET domain containing 2): implicated via orthology, IEA based on SETD2 (Hsa)
- Bcl10 (B cell leukemia/lymphoma 10): implicated via orthology, IEA based on BCL10 (Hsa)
- Mcam (melanoma cell adhesion molecule): marker via orthology, IEA based on Mcam (Rno)
- Gstm6 (glutathione S-transferase, mu 6): implicated via orthology, IEA based on GSTM1 (Hsa)
- Htra1 (HtrA serine peptidase 1): marker via orthology, IEA based on HTRA1 (Hsa)
- Ada (adenosine deaminase): marker via orthology, IEA based on ADA (Hsa)
- Xrcc1 (X-ray repair complementing 1): implicated via orthology, IEA based on XRCC1 (Hsa)

Further genes annotated to more specific terms (19):
- Mir193a (microRNA 193a)
- Cdkn2a (cyclin dependent kinase inhibitor 2A)
- Bap1 (Brca1 associated protein 1)
- Fxr1 (FMR1 autosomal homolog 1)
- Slc7a5 (solute carrier family 7 (cationic amino acid transporter, y+ system), member 5)
- Emx2 (empty spiracles homeobox 2)
- Fxr2 (FMR1 autosomal homolog 2)
- Nf2 (neurofibromin 2)
- Chrna7 (cholinergic receptor, nicotinic, alpha polypeptide 7)
- Fmr1 (fragile X messenger ribonucleoprotein 1)
- Kdm6a (lysine (K)-specific demethylase 6A)
- Traf7 (TNF receptor-associated factor 7)
- Mlh1 (mutL homolog 1)
- Ncoa2 (nuclear receptor coactivator 2)
- Ezh2 (enhancer of zeste 2 polycomb repressive complex 2 subunit)
- Mir200b (microRNA 200b)
- Mir192 (microRNA 192)
- Il7r (interleukin 7 receptor)
- Smo (smoothened, frizzled class receptor)

Identifier: DOID:1790
Synonyms: advanced malignant mesothelioma; asbestos-related malignant mesothelioma; diffuse malignant mesothelioma; malignant tumor of mesothelium; MESOM; somatic mesothelioma
Parent terms: is a squamous cell carcinoma; is a Mesothelioma; is a Lung Neoplasms
Child terms with annotated genes: peritoneal mesothelioma (1); sarcomatoid mesothelioma (1); malignant pleural mesothelioma (18)
